GCM2 (GCM transcription factor 2)
Homo sapiens, ChEA3 tissue library, innate immunity

Content: genes co-expressed with the factor in samples of this tissue

Co-expressed genes (300):
WDR27, NSD3, NOS1AP, KIAA1958, FIGN, ADAM22, LIFR, ZKSCAN1, CLASP1, ZNF608, PDE3A, ATP2B4, SPTBN1, TTC3, MIB1, LRP2, PRRC2B, TOP2B, LRRC4C, RORA, SACS, TNKS, GOLGA6L9, BICD1, PPP1R9A,
STOX2, TMEM47, TRIM2, GAB1, SDK1, OBSCN, NTRK2, MSI2, FZD3, KATNAL1, SCRN1, KIF1B, CEP97, ENAH, MSL1, ADGRA3, CBX5, CDON, RFX3, MYEF2, APP, MAGI3, MPDZ, BOD1L1, LRP4,
ZIC3, QKI, OGA, SOX9, MARCHF6, VGLL3, DENND5B, ZIC5, ERBB4, TOX3, FLRT3, LRCH2, EPB41L4B, PGAP1, NCKAP1, PCYT1B, PTPN11, MBOAT2, ST8SIA1, AFDN, RUFY3, BSN, MID1, ZFYVE9, SCN3A,
NUDT3, TRIM45, PEG3, RP3-403A15.5, SCD, PLCB1, TENM1, KIAA1549, TMEFF1, STK39, MAP1B, SMARCC2, PRICKLE2, EML5, CRB2, FNBP1L, ABI2, ADGRL3, GREB1L, ELMOD1, SETD5, CASC3, PREX2, MTCL3, KBTBD11,
NBEA, MEGF10, CSRNP3, DLG5, COL11A1, MCC, ZFHX4, CRISPLD1, PNMA2, WASF3, CLVS2, TENM3, EFNB2, PCDHB10, NF1, NINL, COL4A5, MTSS2, PIP4K2B, TNIK, STXBP5L, ITSN1, ZNF532, ADGRL2, WWTR1,
FAT3, NUCKS1, LIMCH1, EDNRB, LRP6, MAGI1, MYH10, IRS1, NEFL, TP53BP1, WNT3, ATRX, SMC3, ZNF292, GLI3, ANK2, PHF14, CTNND2, NSD2, PTPN21, SORBS1, FAT4, RPRD1A, RBFOX2, ARL10,
KIF21A, CXADR, SLC25A36, MYO5B, AKT3, MAP2, MTCL1, ARFGEF3, LRRC7, PYGO1, KIF5C, VANGL2, DYNC1H1, EGLN1, SGCB, ARHGAP35, PFN2, TMEM178B, PLXNA2, CREBZF, KCTD3, PTPRF, ATRNL1, ARK2C, PLCH1,
PCDH7, KCTD16, RSF1, KCNQ3, GOLGA2P10, NAP1L1, CEP250, WNK3, ARHGAP21, ANKRD50, ZNF536, DACH1, ZC3H13, DCX, SCN8A, ZBTB18, KDM5B, PTPRZ1, YES1, C2orf72, GRIA4, NR3C2, SOX4, PDZRN3, PCDHB15,
CRACD, CDKN1B, PCDHGB7, STON1, ELFN2, DCLK1, MAP6, KLHL23, RAB6B, MMP16, KAT6B, HLTF, SOCS7, CEP290, ADCY1, PPFIA2, KIAA1549L, PCDHA6, DZIP1, MMP15, PAX3, ADGRB3, AKAP6, PARD3B, KIT,
AKAP9, DRP2, PTPRD, DENND2A, THSD7A, FAM171B, DYNC1LI2, ARHGEF9, HEPH, PDE1C, RAB3C, TMTC4, PCDHGB6, YAP1, TPR, CACNA2D1, GSK3B, HACE1, RCN2, RSBN1, HEY2, ROBO1, ZIC1, PPP1R3C, CCDC102B,
CIMAP3, CMTM4, UNC5D, PCDHB2, SEPTIN3, PPFIA4, CNN3, DST, ZIC4, SETBP1, TMOD2, COL1A2, SOX11, KAZN, TJP1, LSM14A, FBXO11, NAV2, HMGN1, ZNF711, ROBO2, DDAH1, ZC3H6, ST8SIA2, KALRN,
CHL1, KDM1A, AP2B1, SLC16A14, PCDHB3, RFTN2, NR2F2, CNTN4, GUCY1A2, WNT7A, RUNX1T1, KIF1A, CNTN1, IGF1R, DHX40, CHST3, USP22, TMEM200C, AUTS2, LRATD1, EPHA5, CELSR2, KIF5A, PCDH17, CSNK2A1
